# L-phosphoserine phosphatase activity

Organism: Schizosaccharomyces pombe
Source: Gene Ontology annotations
Aspect: molecular function
Evidence codes: IBA biological aspect of ancestor; IEA electronic annotation; ISS sequence or structural similarity

Catalysis of the reaction: O-phospho-L-serine + H2O = L-serine + phosphate, on a free amino acid.

Genes annotated directly (1):
- ser2 (phosphoserine phosphatase Ser2): enables, IEA; ISS; IBA

Identifier: GO:0036424
Parent terms: is a phosphatase activity
